Organism: Rattus norvegicus
Source: Rat Genome Database disease ontology annotations
Evidence codes: ISO sequence orthology; ISS sequence or structural similarity

Genes annotated directly (1):
- Usp45 (ubiquitin specific peptidase 45): ISO from OMIM; ISO from ClinVar PMID:25741868; ISS from MouseDO

Disease: Leber congenital amaurosis 19
A Leber congenital amaurosis that has material basis in mutation in the USP45 gene on chromosome 6q16.
Identifier: DOID:0081169
Synonyms: LCA19
Parent terms: is a Leber congenital amaurosis
